Organism: Homo sapiens
Source: Enrichr library Jensen DISEASES
Set type: genes associated with a disease
Resource: http://diseases.jensenlab.org/

Genes (26):
- KHDRBS3 (KH RNA binding domain containing, signal transduction associated 3)
- ADCY10 (adenylate cyclase 10)
- IBSP (integrin binding sialoprotein)
- KL (klotho)
- SLC34A3 (solute carrier family 34 member 3)
- GC (GC vitamin D binding protein)
- SLC34A1 (solute carrier family 34 member 1)
- GALNT3 (polypeptide N-acetylgalactosaminyltransferase 3)
- MEPE (matrix extracellular phosphoglycoprotein)
- CALCA (calcitonin related polypeptide alpha)
- PHEX (phosphate regulating endopeptidase X-linked)
- SFRP4 (secreted frizzled related protein 4)
- EMP1 (epithelial membrane protein 1)
- ENPP1 (ectonucleotide pyrophosphatase/phosphodiesterase 1)
- CYP24A1 (cytochrome P450 family 24 subfamily A member 1)
- SPTA1 (spectrin alpha, erythrocytic 1)
- PTH (parathyroid hormone)
- ATP6V0A4 (ATPase H+ transporting V0 subunit a4)
- KNTC1 (kinetochore associated 1)
- BGLAP (bone gamma-carboxyglutamate protein)
- FGF23 (fibroblast growth factor 23)
- FAM20C (FAM20C golgi associated secretory pathway kinase)
- ALPL (alkaline phosphatase, biomineralization associated)
- PHOSPHO1 (phosphoethanolamine/phosphocholine phosphatase 1)
- VDR (vitamin D receptor)
- CYP27B1 (cytochrome P450 family 27 subfamily B member 1)

Gene set: Osteomalacia
